# Upper Respiratory Infections

Organism: Homo sapiens
Source: DisGeNET, all sources
Class: Disease or Syndrome

Score 0.3 or more (3):
LEPR, RPGR, FBLN5

Score below 0.1, mostly text-mined (61):
- TAS2R38 (taste 2 receptor member 38)
- CRP (C-reactive protein)
- IL1B (interleukin 1 beta)
- IL6 (interleukin 6)
- IL10 (interleukin 10)
- DEFB1 (defensin beta 1)
- G6PD (glucose-6-phosphate dehydrogenase)
- MBL2 (mannose binding lectin 2)
- TNF (tumor necrosis factor)
- IL17B (interleukin 17B)
- IL20 (interleukin 20)
- ADCYAP1R1 (ADCYAP receptor type I)
- AQP4 (aquaporin 4)
- CD14 (CD14 molecule)
- KLF6 (KLF transcription factor 6)
- CTAA1 (cataract, anterior polar 1)
- CTLA4 (cytotoxic T-lymphocyte associated protein 4)
- CX3CR1 (C-X3-C motif chemokine receptor 1)
- CYP2C19 (cytochrome P450 family 2 subfamily C member 19)
- CYP3A4 (cytochrome P450 family 3 subfamily A member 4)
- DEFA1 (defensin alpha 1)
- DPP4 (dipeptidyl peptidase 4)
- DUSP2 (dual specificity phosphatase 2)
- EPHB2 (EPH receptor B2)
- F2 (coagulation factor II, thrombin)
- MTOR (mechanistic target of rapamycin kinase)
- CBLIF (cobalamin binding intrinsic factor)
- GLS (glutaminase)
- GPI (glucose-6-phosphate isomerase)
- GPT (glutamic--pyruvic transaminase)
- IFNG (interferon gamma)
- IL1RN (interleukin 1 receptor antagonist)
- IL2 (interleukin 2)
- IL5 (interleukin 5)
- CXCL8 (C-X-C motif chemokine ligand 8)
- IL17A (interleukin 17A)
- LNPEP (leucyl and cystinyl aminopeptidase)
- LYZ (lysozyme)
- MYCN (MYCN proto-oncogene, bHLH transcription factor)
- SERPINB6 (serpin family B member 6)
- MAPK1 (mitogen-activated protein kinase 1)
- RRM1 (ribonucleotide reductase catalytic subunit M1)
- SARS1 (seryl-tRNA synthetase 1)
- CCL2 (C-C motif chemokine ligand 2)
- CCL3 (C-C motif chemokine ligand 3)
- CCL5 (C-C motif chemokine ligand 5)
- SMS (spermine synthase)
- SIGLEC1 (sialic acid binding Ig like lectin 1)
- VDR (vitamin D receptor)
- PSMG1 (proteasome assembly chaperone 1)
- HACD1 (3-hydroxyacyl-CoA dehydratase 1)
- CAP1 (cyclase associated actin cytoskeleton regulatory protein 1)
- SORBS1 (sorbin and SH3 domain containing 1)
- BRD4 (bromodomain containing 4)
- TAS2R14 (taste 2 receptor member 14)
- SARS2 (seryl-tRNA synthetase 2, mitochondrial)
- AGBL2 (AGBL carboxypeptidase 2)
- RSS
- COPD (Pulmonary disease, chronic obstructive, severe early-onset)
- HNP1 (Hypertensive nephropathy)
- DEFA1B (defensin alpha 1B)

UMLS: C0041912
